# SIK2 (salt inducible kinase 2)

Organism: Homo sapiens
Source: KEA3, HIPPIE library
Content: binding partners from HIPPIE

Interacting proteins (41):
PPP2R2B, HSPA2, SINHCAF, CMC2, SHROOM3, FUS, ILK, TRIM25, CRTC2, GABARAPL2, YWHAZ, BAG2, PPP2R1B, PPP2R2C, YWHAQ, PIK3R1, HSPA4, XPO1, TRIM28, TUBA4A, ACACA, PPP2CA, IRS1, IL13RA2, FBXW11,
CETN3, PPP2R1A, EMD, CSNK1A1, SLC25A1, IL17RA, PRKAA1, PROZ, CEP250, EGLN3, HSPB1, PPP2R2A, APP, SIK1, TULP2, HDAC5
